Organism: Homo sapiens
Source: ChEA3 tissue library, colon
Content: genes co-expressed with the factor in samples of this tissue

Co-expressed genes (300):
TELO2, CIAO3, CHTF18, DUS3L, SLC75A1, PANK4, RPUSD1, DPH7, PICK1, DCAF15, STK11IP, TRMT1, TRMT2A, LRRC14, POLR2E, METTL26, WDR18, ABCB8, ZBTB17, DDX56, B3GAT3, DDX49, RPTOR, CACTIN, TMUB1,
TRABD, JMJD8, MED16, TBL3, RIN1, TP53I13, PIAS4, FBXL6, DHX16, TARBP2, ZNF692, C8orf82, ZNF787, NDUFA11, SURF6, TMEM161A, BABAM1, DOHH, MROH1, ZNF574, SNAPC2, EXOSC5, PAM16, PPAN, NPRL2,
TSSC4, ZNF282, RRP7BP, NDOR1, LMNTD2, MRPL2, AJM1, IFRD2, YDJC, DGCR6L, DYNC2I2, FHOD1, SCAF1, RANBP3, SF3A2, SGSM3, GLI4, EWSR1, TPGS1, ABCC10, GTF3C5, FIZ1, MRPL23, DDX41, BORCS8-MEF2B,
DDX12P, CTDP1, RPS28, SPSB3, CPSF4, PRPF31, TRIM27, MRPL12, GPANK1, MRPL43, TBCB, PRR5, TUSC2, BAD, RABGGTA, WRAP53, JOSD2, LONP1, SNU13, PIK3R2, REXO4, ZNF593, ZBTB45, KXD1, CCDC61,
DPM2, MAPKAPK3, JMJD7, COPE, UBE2I, ZFPM1, C20orf96, WDR24, ABHD11, REEP4, SPATA2L, EIF4EBP1, CXXC1, ZC3H3, MAEA, AC093838.4, UBL7, NDUFB10, NELFE, CARD19, TRAPPC14, SF3B5, MED25, TEPSIN, MRPL34,
GGA3, UBQLN4, MUS81, CDPF1, RAD23A, RPP25L, PRPF19, KCTD13, SIRT7, NUBP2, PELP1, FLAD1, ZNF408, LYPLA2, NME3, ANKMY1, POLR2I, FLYWCH2, MIIP, STOML2, PIN1, DHPS, CHMP6, ZDHHC12, KIF22,
ANTKMT, WASH3P, RNF25, MLST8, C14orf93, TIMM13, COPS7B, MAP1S, DRAP1, RSAD1, POLRMT, HAUS7, MTG1, SGTA, ZNF696, MTLN, TMEM134, FBXO46, ISOC2, PFN1, PISD, TMEM175, PPP1R16A, BLOC1S4, PIH1D1,
NDUFB11, SSH3, PPOX, NRF1, POLD2, ATAT1, UBALD1, LMF1, MIER2, ECSIT, COG1, STUB1, AARSD1, STXBP2, USF1, GPS1, PPDPF, HIP1R, ZNF775, NFKBIB, DDX11, ZFYVE19, DPM3, F8A3, POMGNT1,
EIF2B1, MACROD1, PSMD8, YIPF2, MAP1LC3A, CLPTM1, SNRPA, CDK10, ADRM1, PASK, PRR7, R3HCC1, MED22, MCAT, LRRC24, TUBGCP2, UBXN11, NDUFS3, SUGP1, PMF1, CDK9, PRCC, APBA3, TWF2, RBX1,
AC241585.1, YIF1B, ZFPL1, STK16, MIB2, DUSP23, C1orf174, CHLSN, ADAM15, RRP12, MRPS2, DNAJC4, POLR3E, FCHSD1, TRPT1, RANGRF, POLR2F, RABEP2, PRPF40B, PNKP, NDUFA7, RAD9A, COPS5, ZNF672, NDUFA3,
MEN1, JPT1, COA4, CCDC12, C19orf53, TBC1D10A, DCXR, RP11-20I23.3, ELL, ZNF232, UQCC3, UBA52, SURF1, GMPPA, NOL7, INTS11, CCDC159, WDR83OS, MKS1, BRME1, TMEM70, MRPL11, SUPT7L, SLC25A10, BCL2L12,
DOK1, SGF29, COMMD7, GSS, TTLL4, CYTH1, BOLA3, FKBP2, XRCC1, ZNF687, CENPM, NT5C, SLC25A11, TMEM143, PSMD4, CBLC, UBE2G2, SMG9, GARIN5A, TRMT11, HSPB1, AC004980.7, MYO19, INO80E, LRRC56

Transcription factor: E4F1 (E4F transcription factor 1)
